regulation of nuclear division
Gallus gallus, Gene Ontology annotations

Any process that modulates the frequency, rate or extent of nuclear division, the partitioning of the nucleus and its genetic information.

Identifier: GO:0051783
Parent terms: is a regulation of organelle organization
Regulates: regulates nuclear division
Child terms with annotated genes: regulation of mitotic nuclear division (66); regulation of meiotic nuclear division (12); negative regulation of nuclear division (29); positive regulation of nuclear division (29)
Aspect: biological process
Evidence codes: IEA electronic annotation

Genes annotated directly (1):
- MAD2L1 (mitotic arrest deficient 2 like 1): involved in, IEA

Further genes annotated to more specific terms (74):
ANAPC5, ANAPC7, ATM, BMP4, BMP7, BORA, BTC, BUB1, BUB1B, CAV2, CD28, CDC16, CDC23, CDCA2, CDK5RAP2, CHEK1, CUL3, CUL9, DYNC1LI1, EDN3, EGF, EPGN, EREG, FBXO43, FBXO5,
FBXW5, GEN1, GSG2, HORMAD1, HORMAD2, IGF1, IGF2, INSR, KLHL22, KNTC1, LCMT1, LOC421255, LRP5, MAD1L1, MAD2L1BP, MKI67, NDC80, NME6, NPM2, NPR2, NSMCE2, NUP62CL, OBSL1, PDGFRB, PDXP,
PLCB1, PLK1, PRPF4B, RAD21, RAD51AP1, RB1, RCC1, SIRT2, SKA3, SPDL1, STRA8, TEX14, TGFA, TOM1L1, TOM1L2, TPR, TRIP13, TTK, USP44, WEE2, XRCC3, ZNF207, ZW10, ZWILCH
